Organism: Homo sapiens
Source: DSigDB
Evidence: approved drug, PubChem bioassay activity

Targets (1):
- CYP1A2 (cytochrome P450 family 1 subfamily A member 2)

Compound: PIRFENIDONE
